# KDM5B (lysine demethylase 5B) (part 6 of 8)

Organism: Homo sapiens
Source: GTRD 20.06
Method: at least one ChIP-seq meta-cluster of the factor in the promoter, -1000 to +100 bp from the transcription start site

Bound genes, continued:
MAGEB4, MAGEC2, MAGED1, MAGED2, MAGEH1, MAGI1, MAGI1-AS1, MAGI1-IT1, MAGI2, MAGI3, MAGIX, MAGOH, MAGOH-DT, MAGOHB, MAGT1, MAHAC, MAIP1, MAJIN, MAK, MAK16, MAL2, MALAT1, MALL, MALRD1, MALSU1,
MALT1, MAMDC4, MAML1, MAML2, MAML3, MAMLD1, MAMSTR, MAN1A1, MAN1A2, MAN1B1, MAN1B1-DT, MAN1C1, MAN2A1, MAN2A2, MAN2B1, MAN2B2, MAN2C1, MANBA, MANBAL, MANCR, MANEA, MANEA-DT, MANEAL, MANF, MANSC1,
MAOA, MAOB, MAP1A, MAP1B, MAP1LC3A, MAP1LC3B, MAP1LC3B2, MAP1S, MAP2, MAP2K1, MAP2K2, MAP2K3, MAP2K4, MAP2K4P1, MAP2K5, MAP2K5-DT, MAP2K6, MAP2K7, MAP3K1, MAP3K10, MAP3K11, MAP3K12, MAP3K13, MAP3K14, MAP3K15,
MAP3K2, MAP3K2-DT, MAP3K20, MAP3K20-AS1, MAP3K21, MAP3K3, MAP3K4, MAP3K4-AS1, MAP3K5, MAP3K6, MAP3K7, MAP3K7CL, MAP3K8, MAP3K9, MAP3K9-DT, MAP4, MAP4K1, MAP4K1-AS1, MAP4K2, MAP4K3, MAP4K3-DT, MAP4K4, MAP4K5, MAP6D1, MAP7,
MAP7-AS1, MAP7D1, MAP7D3, MAP9, MAPDA, MAPK1, MAPK10, MAPK11, MAPK12, MAPK13, MAPK14, MAPK15, MAPK1IP1L, MAPK3, MAPK6, MAPK6-DT, MAPK7, MAPK8, MAPK8IP1, MAPK8IP2, MAPK8IP3, MAPK9, MAPK9-DT, MAPKAP1, MAPKAPK2,
MAPKAPK3, MAPKAPK5, MAPKAPK5-AS1, MAPKBP1, MAPRE1, MAPRE2, MAPRE3, MAPT, MAPT-IT1, MARCHF10, MARCHF10-DT, MARCHF2, MARCHF3, MARCHF4, MARCHF5, MARCHF6, MARCHF6-DT, MARCHF7, MARCHF8, MARCHF9, MARCKS, MARF1, MARK1, MARK2, MARK2P5,
MARK3, MARK4, MARS1, MARS2, MARVELD1, MARVELD2, MARVELD3, MAS1LP1, MASCRNA, MASP1, MAST1, MAST2, MAST3, MAST4, MASTL, MAT2A, MAT2B, MATCAP1, MATCAP2, MATK, MATN1, MATN1-AS1, MATN2, MATN3, MATR3,
MAU2, MAVS, MAX, MAZ, MB, MB21D2, MBD1, MBD2, MBD3, MBD3L1, MBD4, MBD5, MBD6, MBIP, MBL1P, MBL3P, MBLAC1, MBLAC2, MBNL1, MBNL1-AS1, MBNL2, MBNL3, MBOAT1, MBOAT2, MBOAT7,
MBP, MBTD1, MBTPS1, MBTPS2, MC3R, MC5R, MCAM, MCAT, MCC, MCCC1, MCCC2, MCEE, MCF2L, MCF2L2, MCF2L2P1, MCFD2, MCHR2-AS1, MCIDAS, MCL1, MCM10, MCM2, MCM3, MCM3AP, MCM3AP-AS1, MCM4,
MCM5, MCM6, MCM7, MCM8, MCM8-AS1, MCM9, MCMBP, MCMDC2, MCOLN1, MCOLN2, MCOLN3, MCPH1, MCPH1-DT, MCRIP1, MCRIP2, MCRS1, MCTP1, MCTS1, MCTS2, MCU, MCUB, MCUR1, MDC1, MDFI, MDFIC,
MDGA1, MDGA2, MDH1, MDH1B, MDH2, MDK, MDM2, MDM4, MDN1, MDP1, ME1, ME2, ME3, MEA1, MEAF6, MEAK7, MECOM, MECP2, MECR, MED1, MED10, MED11, MED12, MED12L, MED13,
MED13L, MED14, MED15, MED16, MED17, MED18, MED19, MED20, MED21, MED22, MED23, MED24, MED25, MED26, MED27, MED28, MED28-DT, MED29, MED30, MED31, MED4, MED6, MED7, MED8, MED9,
MEF2A, MEF2C, MEF2C-AS1, MEF2C-AS2, MEF2D, MEG3, MEGF10, MEGF6, MEGF8, MEGF9, MEI1, MEIG1, MEIOB, MEIOC, MEIS1, MEIS2, MEIS3, MELK, MELTF, MELTF-AS1, MEMO1, MEMO1P4, MEN1, MEPCE, MERTK,
MESD, MESP1, MESP2, MEST, MESTIT1, MET, METAP1, METAP1D, METAP2, Metazoa_SRP, METRN, METRNL, METTL1, METTL13, METTL14, METTL14-DT, METTL15, METTL16, METTL17, METTL18, METTL21A, METTL22, METTL23, METTL25, METTL25B,
METTL26, METTL27, METTL2A, METTL2B, METTL3, METTL4, METTL5, METTL6, METTL8, METTL9, MEX3A, MEX3B, MEX3C, MEX3D, MFAP1, MFAP2, MFAP3, MFF, MFF-DT, MFGE8, MFHAS1, MFN1, MFN2, MFNG, MFSD1,
MFSD11, MFSD12, MFSD2A, MFSD2B, MFSD6, MFSD6L, MFSD8, MGA, MGAM2, MGAT1, MGAT2, MGAT3, MGAT3-AS1, MGAT4A, MGAT4B, MGAT4C, MGAT4EP, MGAT5, MGAT5B, MGC12916, MGC16275, MGC27382, MGLL, MGME1, MGMT,
MGRN1, MGST1, MGST2, MGST3, MHENCR, MIA, MIA2, MIA2-AS1, MIA3, MIAT, MIATNB, MIB1, MIB2, MICA, MICAL1, MICAL2, MICAL3, MICALL1, MICALL2, MICB, MICOS10, MICOS10-DT, MICOS13, MICU1, MICU2,
MID1, MID1IP1, MID2, MIDEAS, MIDEAS-AS1, MIDN, MIEF1, MIEF2, MIEN1, MIER1, MIER2, MIER3, MIF, MIF4GD, MIF4GD-DT, MIGA1, MIGA2, MIIP, MILIP, MILR1, MIMS1, MIMS2, MINAR1, MINCR, MINDY1,
MINDY2, MINDY2-DT, MINDY3, MINDY4, MINDY4B, MINK1, MINPP1, MIOS, MIOX, MIP, MIPEP, MIPEPP3, MIPOL1, MIR100HG, MIR103A2, MIR106B, MIR1205, MIR1207, MIR1224, MIR1226, MIR1229, MIR1231, MIR1238, MIR1243, MIR1245B,
MIR1258, MIR1269B, MIR1283-2, MIR1284, MIR1289-1, MIR1293, MIR1302-3, MIR1302-4, MIR130AHG, MIR132, MIR1322, MIR137HG, MIR138-1, MIR139, MIR141, MIR142HG, MIR145, MIR146B, MIR1470, MIR148A, MIR149, MIR150, MIR152, MIR153-1, MIR1538,
MIR17HG, MIR181A2HG, MIR190B, MIR191, MIR1915, MIR1915HG, MIR193A, MIR193B, MIR193BHG, MIR194-1, MIR194-2HG, MIR199A2, MIR199B, MIR200C, MIR200CHG, MIR202HG, MIR203A, MIR205HG, MIR206, MIR210, MIR210HG, MIR2113HG, MIR2117HG, MIR212, MIR219A1,
MIR223HG, MIR2276, MIR22HG, MIR23A, MIR23B, MIR25, MIR27A, MIR27B, MIR301B, MIR3124, MIR3143, MIR3147, MIR3147HG, MIR3153, MIR3154, MIR3155A, MIR3158-1, MIR3178, MIR3180-4, MIR3180-5, MIR3181, MIR3185, MIR3187, MIR3188, MIR3189,
MIR3190, MIR3193, MIR3195, MIR3196, MIR3199-2, MIR31HG, MIR320A, MIR338, MIR339, MIR33B, MIR34AHG, MIR34B, MIR34C, MIR3613, MIR3621, MIR3622B, MIR3646, MIR3651, MIR3659HG, MIR3661, MIR3663, MIR3667HG, MIR3678, MIR3681HG, MIR375,
MIR378A, MIR378D2HG, MIR3912, MIR3913-1, MIR3914-1, MIR3928, MIR3929, MIR3934, MIR3936HG, MIR3939, MIR3945HG, MIR425, MIR4252, MIR4256, MIR4258, MIR4259, MIR4279, MIR4290, MIR4300HG, MIR4309, MIR4318, MIR4322, MIR4326, MIR4420, MIR4421,
MIR4422HG, MIR4425, MIR4429, MIR4432HG, MIR4434, MIR4448, MIR4449, MIR4453HG, MIR4455, MIR4458HG, MIR4466, MIR4470, MIR4477A, MIR4479, MIR4482, MIR4487, MIR4492, MIR449C, MIR4500HG, MIR4505, MIR4508, MIR4512, MIR4513, MIR4515, MIR4519,
MIR451B, MIR4520-2, MIR4521, MIR4522, MIR4525, MIR4530, MIR4531, MIR4536-1, MIR4634, MIR4638, MIR4641, MIR4653, MIR4655, MIR4664, MIR4665, MIR4669, MIR4672, MIR4674, MIR4677, MIR4681, MIR4692, MIR4706, MIR4708, MIR4710, MIR4715,
MIR4716, MIR4717, MIR4727, MIR4733, MIR4733HG, MIR4734, MIR4736, MIR4739, MIR4740, MIR4754, MIR4755, MIR4757, MIR4767, MIR4769, MIR4776-2, MIR4787, MIR4795, MIR4799, MIR487B, MIR4999, MIR5008, MIR5087, MIR5089, MIR5091, MIR5093,
MIR5188, MIR5195, MIR539, MIR548AL, MIR548AQ, MIR548AW, MIR548XHG, MIR550B1, MIR5571, MIR5580, MIR5584, MIR5588, MIR567, MIR5684, MIR5689HG, MIR5695, MIR5696, MIR5700, MIR5707, MIR5708, MIR574, MIR5787, MIR593, MIR6068, MIR6070,
MIR6075, MIR6089, MIR6090, MIR615, MIR616, MIR620, MIR623, MIR635, MIR638, MIR642A, MIR6499, MIR6515, MIR6715A, MIR6715B, MIR6722, MIR6726, MIR6735, MIR6737, MIR6749, MIR6750, MIR6754, MIR6763, MIR6775, MIR6779, MIR6781,
MIR6790, MIR6811, MIR6815, MIR6821, MIR6833, MIR6846, MIR6853, MIR6891, MIR6892, MIR7-2, MIR7-3, MIR7-3HG, MIR7111, MIR7151, MIR7153, MIR7155, MIR7156, MIR7157, MIR759, MIR760, MIR762, MIR762HG, MIR769, MIR7843, MIR7845,
MIR7974, MIR7977, MIR802, MIR8052, MIR8077, MIR8079, MIR8089, MIR885, MIR9-1, MIR9-1HG, MIR9-3HG, MIR93, MIR933, MIR99AHG, MIRLET7A2, MIRLET7I, MIRLET7IHG, MIS12, MIS18A, MIS18BP1, MISFA, MISO1, MISP, MISP3, MITD1,
MITF, MIX23, MKI67, MKKS, MKLN1, MKLN1-AS, MKNK1, MKNK2, MKRN1, MKRN2, MKRN3, MKS1, MKX, MLC1, MLEC, MLF1, MLF1-DT, MLF2, MLH1, MLH3, MLKL, MLLT1, MLLT10, MLLT3, MLLT6,
MLNR, MLPH, MLST8, MLX, MLXIP, MLXIPL, MLYCD, MMAB, MMACHC, MMADHC, MMD, MME, MMEL1, MMGT1, MMP11, MMP14, MMP15, MMP16, MMP17, MMP2, MMP24OS, MMP25, MMP28, MMP7, MMRN1,
MMRN2, MMS19, MMS22L, MMUT, MNAT1, MND1, MNMIP1, MNS1, MNT, MNX1, MOAP1, MOB1A, MOB1B, MOB3A, MOB3B, MOB3C, MOB4, MOCOS, MOCS1, MOCS2, MOCS2-DT, MOCS3, MOGAT1, MOGS, MOK,
MON1A, MON1B, MON2, MORC2, MORC3, MORC4, MORF4L1, MORF4L2, MORN1, MORN2, MORN3, MORN4, MORN5, MOSMO, MOSPD1, MOSPD2, MOSPD3, MOV10, MOV10L1, MOXD1, MPC1, MPC2, MPDU1, MPDU1-AS1, MPDZ,
MPG, MPHOSPH10, MPHOSPH10P1, MPHOSPH6, MPHOSPH8, MPHOSPH9, MPI, MPIG6B, MPLKIP, MPND, MPP1, MPP2, MPP3, MPPE1, MPPED2, MPRIP, MPST, MPV17, MPV17L2, MPV17L2P1, MPZ, MPZL1, MPZL2, MPZL3, MR1,
MRAP, MRAP2, MRAS, MRC2, MRE11, MREG, MRFAP1, MRFAP1L1, MRFAP1L2, MRGBP, MRI1, MRM1, MRM2, MRM3, MRNIP, MRNIP-DT, MRO, MROH1, MROH5, MROH6, MROH7, MROH8, MRPL1, MRPL10, MRPL11,
MRPL12, MRPL13, MRPL14, MRPL15, MRPL16, MRPL17, MRPL18, MRPL19, MRPL2, MRPL20, MRPL20-AS1, MRPL21, MRPL22, MRPL24, MRPL27, MRPL28, MRPL3, MRPL30, MRPL32, MRPL33, MRPL34, MRPL35, MRPL36, MRPL37, MRPL38,
MRPL39, MRPL4, MRPL40, MRPL41, MRPL42, MRPL43, MRPL44, MRPL45, MRPL46, MRPL47, MRPL48, MRPL49, MRPL50, MRPL51, MRPL52, MRPL53, MRPL54, MRPL55, MRPL57, MRPL58, MRPL9, MRPS10, MRPS11, MRPS12, MRPS14,
MRPS15, MRPS16, MRPS17, MRPS18A, MRPS18B, MRPS18C, MRPS2, MRPS21, MRPS22, MRPS23, MRPS24, MRPS25, MRPS26, MRPS27, MRPS28, MRPS30, MRPS30-DT, MRPS31, MRPS31P5, MRPS33, MRPS34, MRPS35, MRPS5, MRPS6, MRPS7,
MRPS9, MRPS9-AS1, MRPS9-AS2, MRRF, MRS2, MRTFA, MRTFB, MRTO4, MS4A3, MSANTD2, MSANTD2-AS1, MSANTD3, MSANTD4, MSC-AS1, MSH2, MSH3, MSH4, MSH5, MSH5-SAPCD1, MSH6, MSI1, MSI2, MSI2-AS1, MSL1, MSL2,
MSL3, MSL3P1, MSLN, MSLNL, MSMO1, MSMP, MSN, MSR1, MSRA, MSRB1, MSRB2, MSRB3, MST1, MST1L, MST1R, MSTO1, MSX1, MSX2, MT-ATP6, MT-ATP8, MT-CO1, MT-CO2, MT-CO3, MT-CYB, MT-ND1,
MT-ND2, MT-ND3, MT-ND4, MT-ND4L, MT-ND5, MT-ND6, MT-RNR1, MT-RNR2, MT-TA, MT-TC, MT-TD, MT-TE, MT-TF, MT-TG, MT-TH, MT-TI, MT-TK, MT-TL1, MT-TL2, MT-TM, MT-TN, MT-TP, MT-TQ, MT-TR, MT-TS1,
MT-TS2, MT-TT, MT-TV, MT-TW, MT-TY, MT1E, MT1F, MT1H, MT1X, MT2A, MTA1, MTA1-DT, MTA2, MTA3, MTAP, MTARC1, MTATP6P26, MTBP, MTCH1, MTCH2, MTCL1, MTCL2, MTCO1P3, MTCO3P12, MTCP1,
MTCYBP37, MTDH, MTERF1, MTERF2, MTERF3, MTERF4, MTF1, MTF2, MTFMT, MTFP1, MTFR1, MTFR1L, MTFR2, MTG1, MTG2, MTHFD1, MTHFD1L, MTHFD2, MTHFD2L, MTHFD2P1, MTHFD2P7, MTHFR, MTHFS, MTHFSD, MTIF2,
MTIF3, MTLN, MTM1, MTMR1, MTMR10, MTMR11, MTMR12, MTMR14, MTMR2, MTMR3, MTMR4, MTMR8, MTMR9, MTMR9LP, MTNAP1, MTND1P15, MTND1P32, MTND4P28, MTND5P11, MTND5P30, MTND6P4, MTNR1A, MTO1, MTOR, MTPAP,
MTPN, MTR, MTRES1, MTREX, MTRF1, MTRF1L, MTRFR, MTRR, MTSS1, MTSS2, MTTP, MTURN, MTUS1, MTUS1-DT, MTUS2, MTX1, MTX2, MTX3, MUC1, MUC12, MUC12-AS1, MUC15, MUC17, MUC19, MUC22,
MUC3A, MUC4, MUCL1, MUCL3, MUL1, MUS81, MUSK, MUTYH, MVB12A, MVD, MVK, MVP, MX1, MX2, MXD1, MXD3, MXD4, MXI1, MXRA7, MXRA8, MYADM, MYB, MYBBP1A, MYBL1, MYBL2,
MYBPC2, MYBPHL, MYC, MYCBP, MYCBP2, MYCBP2-AS1, MYCBPAP, MYCL, MYCL-AS1, MYCN, MYCNOS, MYD88, MYDGF, MYEF2, MYEOV, MYG1, MYH10, MYH11, MYH14, MYH16, MYH7B, MYH9, MYH9-DT, MYL10, MYL11,
MYL12-AS1, MYL12A, MYL12B, MYL3, MYL4, MYL5, MYL6, MYL6B, MYL6B-AS1, MYL9, MYLIP, MYLK, MYLK3, MYNN, MYO10, MYO15A, MYO15B, MYO16, MYO18A, MYO18B, MYO19, MYO1B, MYO1B-AS1, MYO1C, MYO1D,
MYO1E, MYO1F, MYO3A, MYO3B-AS1, MYO5A, MYO5B, MYO5C, MYO6, MYO7A, MYO9A, MYO9A-AS1, MYO9B, MYOC, MYOF, MYOM2, MYOM3, MYORG, MYOZ1, MYPOP, MYRF, MYRFL, MYRIP, MYSM1, MYZAP, MZF1,
MZT1, MZT2A, MZT2B, N4BP1, N4BP2, N4BP2L2, N4BP3, NAA10, NAA11, NAA15, NAA16, NAA20, NAA25, NAA30, NAA35, NAA38, NAA40, NAA50, NAA50P2, NAA60, NAA80, NAAA, NAALADL2, NAB1, NAB2,
NABP1, NABP2, NACA, NACA4P, NACAD, NACC1, NACC2, NADK, NADK2, NADSYN1, NAE1, NAF1, NAGA, NAGK, NAGLU, NAGPA, NAGPA-AS1, NAGS, NAIF1, NALCN, NALCN-AS1, NALF1, NALT1, NAMPT, NAMPT-AS1,
NAMPTP1, NANOS1, NANOS3, NANP, NANS, NAP1L1, NAP1L4, NAP1L5P1, NAPA, NAPB, NAPEPLD, NAPG, NAPRT, NAPSB, NARF, NARF-AS2, NARS1, NARS2, NASP, NAT1, NAT10, NAT14, NAT16, NAT9, NATD1,
NAV1, NAV2, NAV2-AS3, NAV2-AS5, NAV3, NAXD, NAXD-AS1, NAXE, NBAS, NBDY, NBEA, NBEAL1, NBEAL2, NBN, NBPF1, NBPF11, NBPF12, NBPF14, NBPF15, NBPF19, NBPF25P, NBPF26, NBPF3, NBPF9, NBR1,
NBR2, NCALD, NCAM1, NCAM1-AS2, NCAM2, NCAPD2, NCAPD3, NCAPG, NCAPG2, NCAPH, NCAPH2, NCBP1, NCBP2, NCBP2AS2, NCBP2L, NCBP3, NCCRP1, NCDN, NCEH1, NCF4, NCF4-AS1, NCK1, NCK1-DT, NCK2, NCKAP1,
NCKAP1L, NCKAP5, NCKAP5-AS2, NCKAP5L, NCKIPSD, NCLN, NCMAP, NCOA1, NCOA2, NCOA3, NCOA4, NCOA5, NCOA6, NCOA7, NCOR1, NCOR2, NCR1, NCR3, NCR3LG1, NCS1, NCSTN, NDC1, NDC80, NDE1, NDEL1,
NDFIP1, NDFIP2, NDFIP2-AS1, NDNF, NDOR1, NDP-AS1, NDRG1, NDRG2, NDRG3, NDRG4, NDST1, NDST2, NDST3, NDUFA10, NDUFA11, NDUFA12, NDUFA13, NDUFA2, NDUFA3, NDUFA5, NDUFA5P7, NDUFA6, NDUFA6-DT, NDUFA7, NDUFA8,
NDUFA9, NDUFAB1, NDUFAF1, NDUFAF2, NDUFAF3, NDUFAF4, NDUFAF5, NDUFAF6, NDUFAF7, NDUFAF8, NDUFB1, NDUFB10, NDUFB11, NDUFB2, NDUFB2-AS1, NDUFB3, NDUFB4, NDUFB5, NDUFB6, NDUFB7, NDUFB8, NDUFB8P1, NDUFB9, NDUFC1, NDUFC2,
NDUFC2-KCTD14, NDUFS1, NDUFS2, NDUFS3, NDUFS4, NDUFS5, NDUFS6, NDUFS7, NDUFS8, NDUFV1, NDUFV1-DT, NDUFV2, NDUFV2-AS1, NDUFV3, NEAT1, NEB, NEBL, NECAB1, NECAB2, NECAB3, NECAP1, NECAP2, NECTIN1, NECTIN2, NECTIN3,
NECTIN4, NEDD1, NEDD4, NEDD4L, NEDD8, NEDD8-MDP1, NEDD9, NEFH, NEGR1, NEGR1-IT1, NEIL1, NEIL2, NEIL3, NEK1, NEK10, NEK11, NEK2, NEK2-DT, NEK3, NEK4, NEK5, NEK6, NEK7, NEK8, NEK9,
NELFA, NELFB, NELFCD, NELFE, NELL2, NEMF, NEMP1, NEMP2, NEMP2-DT, NENF, NENFP3, NEO1, NEPRO-AS1, NES, NET1, NETO2, NEU1, NEU3, NEURL1, NEURL1B, NEURL2, NEURL3, NEURL4, NEUROD1, NEUROD4,
NEUROG2, NEUROG2-AS1, NEUROG3, NEXMIF, NF1, NF2, NFASC, NFAT5, NFATC1, NFATC2, NFATC2IP, NFATC3, NFATC4, NFE2, NFE2L1, NFE2L1-DT, NFE2L2, NFE2L3, NFE4, NFIA, NFIB, NFIB-AS1, NFIC, NFIL3, NFIX,
NFKB1, NFKB2, NFKBIA, NFKBIB, NFKBID, NFKBIE, NFKBIL1, NFKBIZ, NFRKB, NFS1, NFU1, NFX1, NFXL1, NFYA, NFYB, NFYC, NGDN, NGEF, NGF, NGFR, NGFR-AS1, NGLY1, NGRN, NHEJ1, NHERF1,
NHERF2, NHLH1, NHLRC1, NHLRC2, NHLRC3, NHLRC4, NHP2, NHS, NHSL1, NHSL3, NIBAN1, NIBAN2, NIBAN3, NICN1, NICOL1, NIF3L1, NIFK, NIFK-AS1, NIFKP3, NIM1K, NIN, NINJ1, NINJ2-AS1, NINL, NIP7,
NIPA1, NIPA2, NIPAL1, NIPAL2, NIPAL3, NIPAL4, NIPBL, NIPSNAP1, NIPSNAP2, NIPSNAP3A, NIPSNAP3B, NISCH, NIT1, NIT2, NKAIN1, NKAIN2, NKAIN4, NKAP, NKAPD1, NKAPP1, NKD1, NKD2, NKILA, NKIRAS1, NKIRAS2,
NKPD1, NKRF, NKTR, NKX2-1, NKX2-2, NKX2-5, NKX3-1, NKX6-1, NLE1, NLGN1, NLGN2, NLGN4X, NLGN4Y, NLK, NLN, NLRC5, NLRP1, NLRP10, NLRP12, NLRP14, NLRP6, NLRP7, NLRX1, NMB, NMBR,
NMD3, NME1, NME1-NME2, NME2, NME3, NME4, NME5, NME6, NME7, NME9, NMI, NMNAT1, NMNAT3, NMRAL1, NMRAL2P, NMRK1, NMT1, NMT2, NMU, NMUR1, NNMT, NNT, NOA1, NOAZFP, NOB1,
NOC2L, NOC2LP1, NOC3L, NOC4L, NOCT, NOD1, NODAL, NOG, NOL10, NOL11, NOL12, NOL3, NOL4, NOL4L, NOL6, NOL7, NOL8, NOL9, NOLC1, NOM1, NOMO1, NOMO2, NONO, NOP10, NOP14,
NOP16, NOP2, NOP35P1, NOP53, NOP56, NOP58, NOP9, NOPCHAP1, NORAD, NOS1AP, NOS3, NOSIP, NOSTRIN, NOTCH1, NOTCH2, NOTCH2NLA, NOTCH2P1, NOTCH3, NOTCH4, NOTUM, NOVA1, NOVA1-DT, NOX4, NOX5, NOXA1,
NOXO1, NPAS1, NPAS2, NPAS3, NPAT, NPB, NPBWR2, NPC1, NPC2, NPDC1, NPEPPS, NPEPPSP1, NPFFR1, NPFFR2, NPHP1, NPHP3, NPHP3-ACAD11, NPHP3-AS1, NPHP4, NPHS1, NPIPB2, NPL, NPLOC4, NPM1, NPM2,
NPM3, NPNT, NPPB, NPPC, NPR1, NPR3, NPRL2, NPRL3, NPTN, NPTX1, NPTX2, NPTXR, NPW, NPY1R, NPY2R, NPY5R, NQO1, NQO1-AS1, NQO1-DT, NQO2, NQO2-AS1, NR0B2, NR1D1, NR1D2, NR1H2,
NR1H3, NR1I2, NR2C1, NR2C2, NR2C2AP, NR2E1, NR2F1, NR2F1-AS1, NR2F2, NR2F2-AS1, NR2F6, NR3C1, NR3C2, NR4A1, NR4A2, NR4A3, NR6A1, NRARP, NRAS, NRAV, NRBF2, NRBP1, NRBP2, NRCAM, NRDC,
NRDE2, NREP, NREPP2, NRF1, NRG1, NRG2, NRG3, NRG4, NRGN, NRIP1, NRIP2, NRIP3, NRIP3-DT, NRK, NRL, NRM, NRN1, NRN1L, NRP1, NRP2, NRROS, NRSN1, NRSN2, NRSN2-AS1, NRTN,
NRXN1, NRXN1-DT, NRXN2, NRXN3, NRXN3-AS2, NSA2, NSD1, NSD2, NSD3, NSDHL, NSFL1C, NSG2, NSL1, NSMAF, NSMCE1, NSMCE1-DT, NSMCE2, NSMCE3, NSMCE4A, NSMF, NSRP1, NSUN2, NSUN3, NSUN4, NSUN5,
NSUN5P1, NSUN6, NSUN7, NT5C, NT5C1A, NT5C1B, NT5C2, NT5C3A, NT5C3B, NT5DC1, NT5DC2, NT5DC3, NT5E, NT5M, NTAN1, NTAN1P2, NTAQ1, NTF3, NTF4, NTHL1, NTMT1, NTN1, NTN3, NTN4, NTNG1,
NTNG2, NTPCR, NTRAS, NTRK1, NTRK2, NTRK3, NTS, NTSR1, NUAK2, NUB1, NUBP2, NUBPL, NUCB1, NUCB1-AS1, NUCB2, NUCKS1, NUCLEOLIN, NUDC, NUDCD1, NUDCD2, NUDCD3, NUDT1, NUDT12, NUDT13, NUDT14,
NUDT15, NUDT16, NUDT16-DT, NUDT16L1, NUDT16L2P, NUDT17, NUDT18, NUDT19, NUDT19P5, NUDT2, NUDT21, NUDT22, NUDT3, NUDT4, NUDT5, NUDT6, NUDT7, NUDT8, NUDT9, NUF2, NUFIP1, NUFIP2, NUMA1, NUMBL, NUP107,
NUP133, NUP153, NUP155, NUP160, NUP188, NUP205, NUP210, NUP214, NUP35, NUP37, NUP42, NUP43, NUP50, NUP50-DT, NUP54, NUP58, NUP62, NUP62CL, NUP85, NUP88, NUP93, NUP93-DT, NUP98, NUPR1, NUS1,
NUSAP1, NUTF2, NUTM1, NUTM2A-AS1, NUTM2B-AS1, NVL, NWD1, NWD2, NXF1, NXN, NXNL2, NXPE1, NXPE3, NXPH1, NXPH3, NXPH4, NXT1, NXT2, NYAP1, NYNRIN, OAF, OARD1, OAS3, OAT, OAZ1,
OAZ2, OAZ3, OBI1, OBSCN, OBSCN-AS1, OBSL1, OCA2, OCEL1, OCIAD1, OCIAD2, OCLN, OCRL, ODAD1, ODAD2, ODAD3, ODAD4, ODC1, ODF1, ODF2, ODF2L, ODR4, OFD1, OFD1P17, OGA, OGDH,
OGDHL, OGFOD1, OGFOD2, OGFOD3, OGFR, OGFR-AS1, OGFRL1, OGG1, OGT, OIP5, OIP5-AS1, OLA1, OLFM1, OLFM2, OLFM3, OLFML2A, OLFML2B, OLFML3, OLIG1, OLMALINC, OMA1, ONECUT1, ONECUT2, ONECUT3, OOEP,
OPA1, OPA3, OPCML, OPHN1, OPLAH, OPN3, OPRK1, OPRL1, OPRM1, OPTN, OR2AG2, OR2B11, OR2W1-AS1, OR3A4P, OR51A6P, OR51B5, OR51F2, OR5AZ1P, OR7A1P, OR7E14P, OR7E94P, OR7G2, OR8A2P, OR8D4, ORAI1,
ORAI2, ORAI3, ORC1, ORC2, ORC3, ORC4, ORC5, ORC6, ORMDL1, ORMDL2, ORMDL3, OS9, OSBP, OSBP2, OSBPL10, OSBPL10-AS1, OSBPL11, OSBPL1A, OSBPL3, OSBPL5, OSBPL6, OSBPL7, OSBPL8, OSBPL9, OSBPL9P3,
OSCAR, OSCP1, OSER1, OSER1-DT, OSGEP, OSGEPL1, OSGEPL1-AS1, OSGIN1, OSGIN2, OSMR, OSR1, OSR2, OST4, OSTC, OSTF1, OSTM1, OTOGL, OTOP2, OTOR, OTP, OTUB1, OTUB2, OTUD1, OTUD3, OTUD4,
OTUD5, OTUD6B, OTUD6B-AS1, OTUD7B, OTULIN, OTULIN-DT, OTULINL, OTX1, OVCA2, OVOL1, OVOL1-AS1, OVOL2, OVOS2P, OXA1L, OXA1L-DT, OXCT1, OXGR1, OXLD1, OXNAD1, OXR1, OXSM, OXSR1, OXTR, P2RX1, P2RX2,
P2RX4, P2RX5, P2RX5-TAX1BP3, P2RX6, P2RY2, P2RY6, P2RY8, P3H1, P3H2, P3H2-AS1, P3H3, P3H4, P4HA1, P4HA2, P4HA3, P4HA3-AS1, P4HB, P4HTM, PA2G4, PAAF1, PABIR1, PABIR2, PABIR3, PABPC1, PABPC1L,
PABPC4, PABPC4-AS1, PABPN1, PACC1, PACRG, PACRG-AS1, PACRG-AS3, PACRGL, PACS1, PACS2, PACSIN1, PACSIN2, PACSIN3, PADI1, PADI2, PAF1, PAFAH1B1, PAFAH1B2, PAFAH1B3, PAFAH2, PAG1, PAGR1, PAH, PAICS, PAIP1,
PAIP2, PAIP2B, PAK1, PAK1IP1, PAK2, PAK4, PAK5, PALB2, PALD1, PALLD, PALM, PALM2, PALM2AKAP2, PALM3, PALMD, PALS1, PALS2, PAM, PAM16, PAN2, PAN3, PANK1, PANK1-AS1, PANK2, PANK3,
PANK4, PANO1, PANX1, PANX2, PAOX, PAPOLA, PAPOLG, PAPSS1, PAPSS2, PAQR3, PAQR4, PAQR5-DT, PAQR8, PAQR9, PAQR9-AS1, PARAIL, PARD3, PARD3B, PARD6A, PARD6B, PARD6G, PARD6G-AS1, PARG, PARGP1, PARK7,
PARL, PARM1, PARN, PARP1, PARP10, PARP11, PARP12, PARP14, PARP15, PARP16, PARP2, PARP3, PARP4, PARP6, PARP8, PARP9, PARPBP, PARS2, PART1, PARVA, PARVB, PASK, PATJ, PATL1, PATL1-DT,
PATL2, PATZ1, PAWR, PAWRP1, PAX5, PAX6, PAX7, PAX8, PAX8-AS1, PAX9, PAXBP1, PAXBP1-AS1, PAXIP1, PAXIP1-DT, PBDC1, PBK, PBLD, PBRM1, PBX1, PBX2, PBX3, PBX4, PBXIP1, PC, PCAT7,
PCBD1, PCBD2, PCBP1, PCBP1-AS1, PCBP2, PCBP3, PCBP4, PCCA, PCCB, PCDH1, PCDH10, PCDH10-DT, PCDH12, PCDH15, PCDH17, PCDH19, PCDH7, PCDH8, PCDH9, PCDHA10, PCDHA4, PCDHA5, PCDHA7, PCDHA8, PCDHAC1,
PCDHAC2, PCDHB10, PCDHB11, PCDHB12, PCDHB13, PCDHB15, PCDHB16, PCDHB17P, PCDHB2, PCDHB3, PCDHB4, PCDHB5, PCDHB6, PCDHB7, PCDHB8, PCDHB9, PCDHGA1, PCDHGA10, PCDHGA11, PCDHGA2, PCDHGA3, PCDHGA4, PCDHGA5, PCDHGA6, PCDHGA7,
PCDHGA8, PCDHGB1, PCDHGB2, PCDHGB3, PCDHGB4, PCDHGB5, PCDHGB7, PCDHGB9P, PCDHGC3, PCED1A, PCED1B, PCF11, PCGEM1, PCGF1, PCGF2, PCGF3, PCGF3-AS1, PCGF5, PCGF6, PCID2, PCIF1, PCK2, PCLAF, PCLO, PCM1,
PCMT1, PCMTD1, PCMTD2, PCNA, PCNP, PCNT, PCNX1, PCNX2, PCNX3, PCNX4, PCNX4-DT, PCOLCE, PCOLCE-AS1, PCOLCE2, PCOTH, PCP2, PCP4, PCP4L1, PCSK1, PCSK1N, PCSK2, PCSK4, PCSK5, PCSK6, PCSK6-AS1,
PCSK7, PCSK9, PCTP, PCYOX1, PCYOX1L, PCYT1A, PCYT1B, PCYT2, PDAP1, PDCD10, PDCD11, PDCD2, PDCD2L, PDCD4, PDCD5, PDCD6, PDCD6IP, PDCD6IPP2, PDCD7, PDCL2, PDCL3, PDE11A, PDE1B, PDE2A, PDE2A-AS1,
PDE3A, PDE3B, PDE4A, PDE4B, PDE4C, PDE4D, PDE4D-AS1, PDE4DIP, PDE4DIPP6, PDE5A, PDE6B, PDE6D, PDE6G, PDE7A, PDE7B, PDE7B-AS1, PDE8A, PDE9A, PDF, PDGFA, PDGFA-DT, PDGFB, PDGFC, PDGFD, PDGFRA,
PDGFRB, PDHA1, PDHB, PDHX, PDIA3, PDIA4, PDIA5, PDIA6, PDIK1L, PDK1, PDK2, PDK3, PDK4, PDLIM1, PDLIM2, PDLIM3, PDLIM4, PDLIM5, PDLIM7, PDP1, PDP2, PDPK1, PDPK2P, PDPN, PDPR,
PDPR2P, PDRG1, PDS5A, PDS5B, PDSS1, PDSS2, PDXDC1, PDXDC2P, PDXDC2P-NPIPB14P, PDXK, PDXP, PDXP-DT, PDZD11, PDZD2, PDZD4, PDZD7, PDZD8, PDZD9, PDZK1, PDZK1IP1, PDZPH1P, PDZRN3, PEA15, PEAK1, PEAK3,
PEBP1, PEBP4, PECAM1, PECR, PEDS1, PEDS1-UBE2V1, PEF1, PEG10, PELATON, PELI1, PELI2, PELI3, PELO, PELO-AS1, PELP1, PELP1-DT, PEMT, PENK, PEPD, PER1, PER2, PER3, PERM1, PES1, PES1P1,
PET100, PET117, PEX1, PEX10, PEX11A, PEX11B, PEX11G, PEX12, PEX13, PEX14, PEX16, PEX19, PEX2, PEX26, PEX3, PEX39, PEX5, PEX5L, PEX6, PEX7, PF4, PFAS, PFDN1, PFDN2, PFDN4,
PFDN5, PFDN6, PFKFB2, PFKFB3, PFKFB3-AS1, PFKFB4, PFKL, PFKM, PFKP, PFN1, PFN2, PFN4, PGAM1, PGAM5, PGAP1, PGAP2, PGAP3, PGAP4, PGAP6, PGBD1, PGBD2, PGBD4, PGBD5, PGC, PGCKA1,
PGD, PGF, PGGHG, PGGT1B, PGK1, PGLS, PGLS-DT, PGLYRP2, PGLYRP4, PGM2, PGM2L1, PGM3, PGM5, PGM5P2, PGM5P3-AS1, PGP, PGPEP1, PGPEP1L, PGR, PGRMC1, PGRMC2, PGS1, PHACTR1, PHACTR2, PHACTR3,
PHACTR4, PHAF1, PHAX, PHB1, PHB2, PHC1, PHC2, PHC3, PHETA1, PHF1, PHF10, PHF11, PHF12, PHF13, PHF14, PHF19, PHF2, PHF20, PHF20L1, PHF21A, PHF21B, PHF23, PHF24, PHF3, PHF5A,
PHF6, PHF7, PHF8, PHGDH, PHIP, PHKA1, PHKA2, PHKB, PHKG1, PHKG2, PHLDA1, PHLDA1-AS1, PHLDA2, PHLDA3, PHLDB1, PHLDB2, PHLDB3, PHLPP1, PHLPP2, PHOSPHO1, PHOSPHO2, PHPT1, PHRF1, PHTF1, PHTF2,
PHYH, PHYHD1, PHYHIP, PHYHIPL, PHYKPL, PI16, PI4K2A, PI4K2B, PI4KA, PI4KB, PIANP, PIAS1, PIAS2, PIAS3, PIAS4, PIBF1, PICALM, PICART1, PICK1, PID1, PIDD1, PIERCE1, PIERCE2, PIEZO1, PIF1,
PIGA, PIGB, PIGBOS1, PIGC, PIGF, PIGG, PIGH, PIGK, PIGL, PIGM, PIGN, PIGO, PIGO-AS1, PIGP, PIGQ, PIGS, PIGT, PIGU, PIGV, PIGW, PIGX, PIGZ, PIH1D1, PIH1D2, PIK3AP1,
PIK3C2A, PIK3C2B, PIK3C2G, PIK3C3, PIK3CA, PIK3CA-DT, PIK3CB, PIK3CD, PIK3CD-AS2, PIK3CG, PIK3IP1, PIK3R1, PIK3R2, PIK3R3, PIK3R4, PIK3R5, PIK3R5-DT, PIKFYVE, PILRA, PIM1, PIM2, PIM3, PIMREG, PIN1, PIN1-DT,
PIN4, PINK1, PINX1, PIP, PIP4K2A, PIP4K2B, PIP4K2C, PIP4P1, PIP4P2, PIP5K1A, PIP5K1B, PIP5K1C, PIP5KL1, PIPOX, PIR, PIRAT1, PISD, PITHD1, PITPNA, PITPNA-AS1, PITPNB, PITPNC1, PITPNM1, PITPNM2, PITPNM3,
PITRM1, PITX1, PITX1-AS1, PITX2, PITX3, PIWIL2, PIWIL4, PIWIL4-AS1, PJA1, PJA2, PJVK, PKD1, PKD1L1, PKD1L2, PKD1P6, PKD2, PKD2L2, PKDCC, PKHD1L1, PKIA, PKIB, PKIG, PKLR, PKM, PKMYT1,
PKN1, PKN2, PKN3, PKNOX1, PKNOX2, PKNOX2-DT, PKP1, PKP2, PKP3, PKP4, PKP4-AS1, PLA2G12A, PLA2G15, PLA2G1B, PLA2G4B, PLA2G4C, PLA2G4D, PLA2G4E-AS1, PLA2G4F, PLA2G6, PLA2G7, PLA2R1, PLAA, PLAAT1, PLAAT3,
PLAAT4, PLAAT5, PLAC8, PLAC9, PLAC9P1, PLAG1, PLAGL1, PLAGL2, PLAT, PLAU, PLAUR, PLBD1, PLBD1-AS1, PLBD2, PLCB2, PLCB3, PLCB4, PLCD1, PLCD3, PLCG1, PLCG1-AS1, PLCH1, PLCH2, PLCL1, PLCL2,
PLCXD1, PLCXD2, PLCXD3, PLD1, PLD2, PLD3, PLD5, PLD6, PLEC, PLEK2, PLEKHA1, PLEKHA2, PLEKHA3, PLEKHA4, PLEKHA5, PLEKHA6, PLEKHA7, PLEKHA8, PLEKHA8P1, PLEKHB1, PLEKHB2, PLEKHD1, PLEKHF1, PLEKHF2, PLEKHG1,
PLEKHG2, PLEKHG3, PLEKHG4, PLEKHG4B, PLEKHG5, PLEKHG6, PLEKHH1, PLEKHH2, PLEKHH3, PLEKHJ1, PLEKHM1, PLEKHM1P1, PLEKHM2, PLEKHM3, PLEKHN1, PLEKHO1, PLEKHO2, PLGRKT, PLIN2, PLIN3, PLIN5, PLK1, PLK2, PLK3, PLK4,
PLK5, PLLP, PLOD1, PLOD2, PLOD3, PLP1, PLP2, PLPBP, PLPP1, PLPP2, PLPP3, PLPP5, PLPP6, PLPP7, PLPPR1, PLPPR2, PLPPR3, PLRG1, PLS1, PLS3, PLSCR1, PLSCR2, PLSCR3, PLSCR4, PLTP,
PLXDC1, PLXDC2, PLXNA1, PLXNA2, PLXNA3, PLXNA4, PLXNB1, PLXNB2, PLXNB3, PLXNC1, PLXND1, PM20D2, PMAIP1, PMEL, PMEPA1, PMF1, PMF1-BGLAP, PMFBP1, PML, PMM1, PMP22, PMPCA, PMPCB, PMS1, PMS2,
PMS2CL, PMS2P3, PMS2P4, PMS2P7, PMVK, PNCK, PNISR, PNKD, PNKP, PNMA1, PNMA8A, PNMA8C, PNMT, PNN, PNN-AS1, PNO1, PNP, PNPLA2, PNPLA3, PNPLA4, PNPLA6, PNPLA7, PNPLA8, PNPO, PNPT1,
PNRC1, PNRC1-DT, PNRC2, POC1A, POC1B-GALNT4, POC5, PODNL1, PODXL, PODXL2, POFUT1, POFUT2, POFUT3, POFUT4, POGK, POGLUT1, POGLUT2, POGLUT3, POGZ, POLA1, POLA2, POLB, POLD1, POLD2, POLD3, POLD4,
POLDIP2, POLDIP3, POLE, POLE2, POLE3, POLE4, POLE4P1, POLG, POLG-DT, POLG2, POLH, POLI, POLK, POLL, POLM, POLN, POLQ, POLR1A, POLR1B, POLR1C, POLR1E, POLR1F, POLR1G, POLR1H, POLR1HASP,
POLR2B, POLR2C, POLR2D, POLR2E, POLR2F, POLR2F-AS1, POLR2G, POLR2H, POLR2I, POLR2J, POLR2J3-UPK3BL2, POLR2J4, POLR2K, POLR2L, POLR2LP1, POLR2M, POLR3A, POLR3B, POLR3C, POLR3D, POLR3E, POLR3F, POLR3G, POLR3GL, POLR3H,
POLR3K, POLRMT, POM121, POM121C, POM121L2, POMGNT1, POMGNT2, POMK, POMP, POMT1, POMT2, POMZP3, PON2, PON3, POP1, POP4, POP5, POP7, POPDC2, POPDC3, POR, PORCN, PORCN-DT, POSTN, POT1,
POTEH, POU2F1, POU2F2, POU2F3, POU3F1, POU3F2, POU4F1, POU5F1, POU6F1, POU6F2, PPA1, PPA2, PPAN, PPAN-P2RY11, PPARA, PPARD, PPARG, PPARGC1A, PPARGC1B, PPAT, PPATP2, PPBPP2, PPCDC, PPCS, PPDPF,
PPEF1, PPFIA1, PPFIA2, PPFIA3, PPFIA4, PPFIBP1, PPFIBP2, PPHLN1, PPIA, PPIAP63, PPIAP68, PPIB, PPIC, PPID, PPIE, PPIF, PPIG, PPIH, PPIL1, PPIL2, PPIL3, PPIL4, PPIL6, PPIP5K2, PPL,
PPM1A, PPM1B, PPM1D, PPM1E, PPM1F, PPM1G, PPM1H, PPM1J, PPM1K, PPM1K-DT, PPM1L, PPM1M, PPM1N, PPME1, PPOX, PPP1CA, PPP1CB, PPP1CC, PPP1R10, PPP1R11, PPP1R12A, PPP1R12A-AS1, PPP1R12B, PPP1R12C, PPP1R13B,
PPP1R13B-DT, PPP1R13L, PPP1R14A, PPP1R14B, PPP1R14B-AS1, PPP1R14C, PPP1R14D, PPP1R15A, PPP1R15B, PPP1R16A, PPP1R16B, PPP1R18, PPP1R1B, PPP1R2, PPP1R21, PPP1R26, PPP1R27, PPP1R2C, PPP1R35, PPP1R35-AS1, PPP1R36, PPP1R37, PPP1R3B, PPP1R3C, PPP1R3D,
PPP1R3E, PPP1R3F, PPP1R3G, PPP1R42, PPP1R7, PPP1R8, PPP1R9A, PPP1R9B, PPP2CA, PPP2CB, PPP2R1A, PPP2R1B, PPP2R2A, PPP2R2B, PPP2R2C, PPP2R2D, PPP2R3A, PPP2R3B, PPP2R3C, PPP2R5A, PPP2R5B, PPP2R5C, PPP2R5D, PPP2R5E, PPP3CA,
PPP3CA-DT, PPP3CB, PPP3CB-AS1, PPP3CC, PPP3R1, PPP4C, PPP4R1, PPP4R2, PPP4R3A, PPP4R3B, PPP4R3B-DT, PPP4R4, PPP5C, PPP5D1P, PPP6C, PPP6R1, PPP6R2, PPP6R3, PPRC1, PPT1, PPT2, PPT2-EGFL8, PPTC7, PPWD1, PQBP1,
PRAC2, PRADC1, PRAF2, PRAG1, PRAME, PRAME-AS, PRANCR, PRC1, PRCC, PRCD, PRCP, PRDM1, PRDM10, PRDM10-DT, PRDM11, PRDM15, PRDM16, PRDM2, PRDM4, PRDM5, PRDM6, PRDM6-AS1, PRDM8, PRDM9, PRDX1,
PRDX2, PRDX3, PRDX4, PRDX5, PRDX6, PREB, PRECSIT, PRELID1, PRELID1P1, PRELID2, PRELID3A, PRELID3B, PRELID3BP5, PREP, PREPL, PREX1, PREX2, PRG3, PRH1, PRH1-PRR4, PRICKLE1, PRICKLE2, PRICKLE2-AS3, PRICKLE2-DT, PRICKLE3,
PRICKLE4, PRIM1, PRIM2, PRIMA1, PRIMPOL, PRKAA1, PRKAA2, PRKAB1, PRKAB1-AS1, PRKAB2, PRKACA, PRKACB, PRKAG1, PRKAG2, PRKAR1A, PRKAR1B, PRKAR1B-AS1, PRKAR2A, PRKAR2A-AS1, PRKAR2B, PRKCA, PRKCB, PRKCD, PRKCE, PRKCG
